PMC2761115__F2
Homo sapiens, Harmonizome dataset PFOCR Pathway Figure Associations 2024

Gonad function and sexual differentiation (Pathway Figure Optical Character Recognition, )

Study: PMC2761115
Link: https://pfocr.wikipathways.org/figures/PMC2761115__F2.html
Set type: pathway
Association: protein-pathway associations extracted from figures in published literature
Measurement: association by literature curation

Genes (13):
- INHBB (inhibin subunit beta B)
- SOX9 (SRY-box transcription factor 9)
- EMX2 (empty spiracles homeobox 2)
- SRY (sex determining region Y)
- WNT4 (Wnt family member 4)
- AMH (anti-Mullerian hormone)
- SF1 (splicing factor 1)
- DHH (desert hedgehog signaling molecule)
- FST (follistatin)
- FGF9 (fibroblast growth factor 9)
- WT1 (WT1 transcription factor)
- RSPO1 (R-spondin 1)
- LHX9 (LIM homeobox 9)
